Organism: Homo sapiens
Source: GTRD 20.06 (part 9 of 10)
Method: at least one ChIP-seq meta-cluster of the factor in the promoter, -1000 to +100 bp from the transcription start site

Bound genes, continued:
AC078776.1, ENSG00000256913, SLC19A1, CHML, ACKR4, ENSG00000242814, PDE4C, CRADD-AS1, RNA5SP236, LHCGR, GALM, IFI35, PIH1D1, STC2, HCG15, ENSG00000280287, RBBP5, AL691459.1, TMEM35B, TSHR, HEBP1, ENSG00000213228, ENSG00000213440, SSH1, ENSG00000249266,
ENSG00000213888, EMP3, H2AC14, SIRT5, NOS2, ENSG00000234713, LOC105375589, ENSG00000255121, AC103564.1, ZNFX1, KCNJ6, GRPEL2, WDR45B, RNU6-1158P, MIR676, EFCAB11, ATP5MF, ZNHIT6, NRBF2, MIR4525, CHMP2A, UPK3A, ENSG00000227910, ENSG00000256725, AC022726.1,
STX18P1, ENSG00000266913, ITGB1BP1, ZNF66, AFF3, RNA5SP97, SAA2-SAA4, TNS1, SSTR2, TEDC2, LINC01192, ACSL6, ZNF12, TTLL10, LINC02577, FHL1, EMD, P4HB, LINC02218, ENSG00000233626, MLH1, RPL36P12, HOXD8, KIFC2, UQCR11,
MYD88, MIR15B, UPP1, ENSG00000244541, EAF2, ARHGEF7-AS2, LPXN, ENSG00000257405, ENSG00000278962, PMAIP1, RYK, C5orf24, LOC124901525, CASP10, KHDC1, AKAP6, PLBD1-AS1, ARB2A, RNU7-47P, ENSG00000253966, C1QTNF1, RPL10, ADGRV1, SLC35A1, LOC105371129,
RAB42, KCNH5, CCDC146, MIR4690, AC018755.1, DNM1P49, GPR17, MIR762HG, MRPS25, ENSG00000282840, TEKT4P2, FRAT1, CNOT4, SLC30A7, RALYL, GCNT2, RPL9P19, EIF1AX, CNTROB, WWC2-AS1, ENSG00000279650, ACY3, AC011747.2, AC133552.5, GACAT2,
LINC00237, ENSG00000250517, ZNF449, LOC105376892, RNU1-52P, ENSG00000232788, MTMR8, ENSG00000224337, CCDC27, FAM50B, APPL1, EMB, CFAP99, AC133065.1, RNU6-217P, IER2, AC011933.4, STXBP5, ENSG00000251450, RPL26L1, EIF1AXP2, WDR20, IDH3B, PDCD1, USF1,
PAIP2B, AC069023.1, ENSG00000279368, RIN3, SLC29A3, TOR3A, PRRT1B, ENSG00000235674, DACT3, REEP4, ENSG00000227702, MOCOS, EIF1B, NRSN2, N4BP2L2, CLDN1, UQCRQ, ENSG00000254680, SERHL, PRKD3-DT, USP13, PRR15L, ENSG00000265313, ZNF568, TMX2-CTNND1,
SLC12A6, RSBN1L, SUSD6, AC110769.1, CCAR1, MRPL38, ACTR8, ENSG00000257818, ITGA9-AS1, UBE2W, SFXN5, ENSG00000258690, CLDN2, ZNF667, GLTC1, GRID2IP, ENSG00000278694, ANKHD1-DT, SHMT1, ENSG00000253567, SLC7A2-IT1, IFNA14, AFAP1, ANKRD30BL, TUSC1,
ENSG00000217027, ENSG00000259380, RPL38, C1orf52, FOXO3, CDK11B, C15orf62, RNU6-395P, SNORD37, TUBGCP4, RAC1P7, AC064799.2, ENSG00000258826, COX14, GIPR, TNFSF15, ENSG00000251301, MRPL20, SGMS2, SYNJ2BP-COX16, FEM1B, MYBPC2, CYSLTR2, EIF2AK4, AC006504.7,
EPHA7, TM4SF1, ENSG00000270992, LOC100288001, TMCO1, SOX12, SLC37A4, ENSG00000248458, PRLR, ENSG00000236208, STAT2, ENSG00000280987, MYO9B, AC005901.1, DIS3L, ENSG00000275515, ENSG00000212127, COL25A1-DT, AL358473.1, CCDC61, TBC1D24, SP2, ENSG00000279422, GBF1, NCOA5,
MFGE8, PM20D2, FBXL17, FAM120A, TMEM178A, INTS8, CIMIP6, DENND4A, IMMP1L, ENSG00000267773, MICALL1, PACSIN2, AL354861.3, AC005229.4, TEC, ENSG00000257355, FFAR2, ZNF695, PSMA8, SMIM10L2B, LANCL1, ENSG00000229759, AL365436.2, ENSG00000232218, EFCAB6-DT,
DUSP19, SRRM1, LINC01901, BIRC7, ENSG00000229143, KLF6, ENSG00000279086, ENSG00000268892, CCDC85A, AC018648.1, ADAMTS7, AC005324.5, WDR48, ENSG00000227799, ZNF140, ZNF394, RELA, ZNF829, PAG1, AP005131.2, DUOXA2, APOC4, ENSG00000272172, APEH, ARHGEF12,
CTSD, MPPE1P2, AL355297.2, TUBGCP6, AC106795.3, FASN, ENSG00000228835, KLK7, KCTD12, HMSD, AC025754.1, RPL23AP5, ENSG00000250634, SOCS5, ENSG00000227072, SCN1B, CRY1, XPNPEP1, FBXW8, CFAP95, LINC01433, XTBD1, SH3D19, DNAJB2, NFKB2,
BUD13, C8orf44, ENSG00000271198, LOC93429, MAGOH-DT, ENSG00000272192, UGT2A3P7, NEB, NEUROG1, KLK2, ENSG00000272446, PKN2-AS1, AFF4, SLC25A21, CCDC74BP1, PCBD1, SHARPIN, HAUS8, GPS2, IFI27L1, RALGAPB, TSHZ1, BEND6, AL136309.4, FUT4,
ENSG00000233672, PLPP1, ZNF833P, CLDN11, ENSG00000249494, PCBP3, ZC3H11A, ST6GALNAC3, ENSG00000231980, MIR548H1, ENSG00000225039, HOXC6, KBTBD4, POU6F2-AS1, SNAP29, SEC61A2, CAPZA2, PDPR2P, EP300-AS1, AC100793.2, CPNE8, PNO1, SGO1, KCTD11, SNORD10,
PABPC1L, QRFP, ZYX, ENSG00000229407, GRM2, LOC124904963, ENSG00000257545, PGM5, AP003555.1, RNU6-1073P, ENSG00000260828, PAAF1, PRPH, AZGP1P2, ENSG00000250299, EFNA5, PLEKHG3, MIR4519, LOC101928844, LSM14B, PEX11G, ZNF516-AS1, MIR941-3, CCDC77, NOTCH2,
ZCCHC12, AGPAT1, ENSG00000250039, CAMK1, NEK4, DHFR2, IRAG1, RIN1, CHAF1A, DIMT1, SGMS1, CEP43, CCNL2, ENSG00000275948, LSAMP-AS1, SUGP2, ACTL6B, ENSG00000225401, ENSG00000205424, ENSG00000229421, HIBCH, TTI1, SBDSP1, LINC00424, SPATA31G1,
OCIAD2, ENSG00000226440, TRIP13, CYC1, TJP1, DDHD1, LOC124900380, TECPR1, WDCP, VMP1, DSG2, MMUT, MIA2-AS1, MTG1, SCAF1, UCN3, GAR1-DT, AP001271.1, DRC3, ENSG00000239445, ENSG00000264845, MMP14, TMEM253, KCNH7, ENSG00000230146,
CILK1, LTC4S, JOSD1, GHITM, SEC23B, AC008632.1, ZER1, ENSG00000196605, ENSG00000260776, AC084116.1, PCP4, AC078909.2, NFATC2, ENSG00000270533, PPP2CA, PPP4R4, TCTN2, ENSG00000224671, GOLPH3L, ANKS6, TMEM101, KLHDC1, AL139099.4, AK1, BOLA1,
ZIC4, AC245041.2, KBTBD11-OT1, RNF225, RNA5SP190, UCP3, TOLLIP-DT, JMJD7-PLA2G4B, RN7SL426P, GPAA1, PCDHGA10, LINC00336, PGBD4, KCTD17, ENSG00000277986, LDHD, CCDC68, KCNG3, AL161640.1, ENSG00000232389, HSPB2, LOC115308161, HIF1A, KRTAP5-7, SP3,
ENSG00000213212, SESN1, ENSG00000267185, ERP27, PSMA7, DNAJB1, SCAI, ENSG00000275131, ENSG00000132204, PHTF1, RPRD2, WDR86-AS1, FTH1P10, RNA5SP44, CHID1, UQCRH, AL031280.1, FCMR, YWHAQP5, ENSG00000264311, ENSG00000253288, SPATS2L, AC100791.1, KANK1-AS1, ACKR3,
CACNG5, AC108693.2, NRIP1, LRRC3-DT, LINC01872, SOX21, PAFAH2, HEXA-AS1, ANKRD36B, ST14, TRIP11, NSUN2, ENSG00000282413, NIPA2, SMTN, LINC00939, KIF26A, MIER2, STEAP2-AS1, ZNF776, KLRG2, AL158055.1, OR51F1, HSPA5, CPT2,
ZNF454, RPS3, AC136475.3, AC005486.1, EEF1A2, ENSG00000255552, SMIM22, ANKS1A, RN7SL263P, LOC101928087, GSTK1, RADIL, PLD1, IL12RB2, ENSG00000214189, ENSG00000241143, ARMCX5, NRM, KATNBL1P1, ATP5ME, RBMS1, GAL3ST4, HSP90B2P, GAS1, BLOC1S1,
CDCA3, ENSG00000139323, ENSG00000242244, ENSG00000257622, SMIM5, USP12, ENSG00000249079, HELQ, NCAPG2, GBP1, TNFRSF19, CCDC122, AC068888.2, AC079305.1, TSR1, FNBP1L, ZBTB7C-AS2, NAA16, IFT80, GPC6, AC008440.3, IL22, NECAP2, LINC01391, AC000403.1,
MRPL52, LOC124900469, INO80C, KCNJ12, SNCG, SURF1, ERICH1, MAP3K7CL, B4GALT1-AS1, RRAGC-DT, TCP1P3, LEMD1, ADAP2, LRRN4, EMC1-AS1, BTN2A3P, ZNF14, TMEM51, MIR10B, ENSG00000226243, KIRREL1, RPL10L, FOXL2, SLC25A20, H2BC4,
INO80E, AL499627.2, ENSG00000228976, NMB, ENSG00000230530, SOX8, AL049794.2, BAG3, SEPTIN9-DT, DCAF7, LETMD1, ADK, SFRP5, ACYP1, BMPR1A, ENSG00000280033, LRRC61, CDK6, MECR, MIR6781, EXOSC8P1, ITGA5, MIR6068, SNORD30, AKIRIN1,
ENSG00000237264, ENSG00000278708, ARHGEF2-AS2, TMEM86B, CENPC, ZNRD2, SMC5, ARMH4, WBP2, HEMGN, PPARA, AC113607.1, ADAMTS16-DT, CCDC112, CCNE1, GPT, GPR55, LOC102723690, HYI, VWC2, QTRT2, DDX21, FOXQ1, ATP6V1A, LOC101927377,
AC025283.2, SH2D7, LINC01426, ENSG00000279900, MON2, EGR1, RNA5SP301, SUPT7L, LYPD1, SNRPD1, EIF2B3, PRDX1, ATP1B2, PPIH, ANAPC2, PPP1R36, ENSG00000255958, INGX, ENSG00000254091, ENSG00000258748, MUTYH, WWP2, FSIP1, ENSG00000263482, ENSG00000269145,
SPTSSB, MIR6070, RNF25, AC110285.4, ZBED4, ARHGAP1, ACAT1, OSBPL6, PXMP4, SENP8, ENSG00000226239, C4BPB, TMEM178B, HLA-DQA1, SH3GL1P1, U7, ENSG00000254454, MAST4, MDS2, ENSG00000249967, SOX2, ENSG00000264289, ENSG00000111671, CABP1-DT, EZH2,
MSL1, NOMO1, ZFPM1, NOL10, ENSG00000226036, NOL4L, ENSG00000228709, FAM163B, FLT4, TMEM88, FAM86DP, LEKR1, SSBP3P6, CGAS, LINC02772, ENSG00000235035, SUGT1P4-STRA6LP-CCDC180, EMID1, RNU4-2, AC093503.2, LOC100420066, RP9, ARPP19, ENSG00000280157, OBSCN-AS1,
TMEM161B, RNF224, RAB3IP, ENSG00000111780, TMPPE, FCRLB, SNORA55, RN7SKP241, VHL, TFIP11-DT, RPL22, ENSG00000158747, CFAP53, AARD, ENSG00000214369, CSAG1, AC092941.2, LINC03017, AC103724.3, ISM2, CTH, MNX1, HIVEP2, TATDN1, AMPD2,
ABCC5-AS1, ECPAS, ENSG00000251348, SEZ6L, AC010319.5, ENSG00000279724, NAA20, SLC17A3, GABPB1, SNORD42A, SNORA68, AC016722.3, ZRANB2, DLL1, ALG9, MT1P3, ODF4, SNORA63, DHRS1, LOC105370969, GABRA5, ENSG00000223403, ENSG00000229666, DNAH11, MST1R,
ID4, KMO, ENSG00000248568, AC137579.2, ENSG00000214867, LMNTD2, MIR548H2, MIR4500HG, ENSG00000255892, LOC100421468, MATN1-AS1, ADAT1, PRAP1, ADAM15, ENSG00000270477, POGZ, EDNRB, CCNA2, PTGR1, LRRC46, ZNF474-AS1, RPL21P25, CEP250, AC009090.1, ENSG00000231294,
PSAP, AL683887.1, TMEM242, RMST, ENSG00000233170, BRMS1L, ENSG00000204352, ENSG00000259251, ENSG00000279114, ENSG00000236408, COMMD8, F2, HIF1A-AS3, AL360181.4, RBSN, ZMYND19, SLC50A1, NPFFR1, POLE, LINC00659, GSTM3, TRBV12-2, PMM1, DUSP12, SPAG16,
HSPD1, AL445645.1, AF038458.2, ENSG00000270393, PPIF, BMP6, ENSG00000212952, ENSG00000141858, LCAT, BMI1, DRD1, EIF1AX-AS1, ANKRD10, REEP2, SNORD13P3, SRSF3, RPUSD1, ENSG00000233860, MTX2, CEP72, KAZALD1-DT, CST8, H3C8, ENSG00000234457, ENSG00000214796,
RGS20, MAFTRR, ENSG00000217566, HSPB8, MXI1, CRYBB2, FAM107A, TMEM235, RN7SL108P, ATP2B2, AC005261.2, MCM8-AS1, LOC101929609, XKR4-AS1, ENSG00000259367, ENSG00000259424, IL18R1, DKFZP434A062, AL163953.1, TRPV6, CELF5, LGALSL, FAM135A-AS1, ENSG00000240477, RNU6-936P,
ENSG00000279884, METTL27, POU6F1, PTPRK, SEMA6B, CLMN, IL6R-AS1, AL807740.1, GCSAM, JMJD8, VMA22, ENSG00000273155, ENSG00000261215, AC008622.2, ZNF584, ENSG00000249116, CENPV, PRKCZ-DT, YES1, ENSG00000273106, BLVRA, ENSG00000258578, FIBCD1, TMEM127, SFTPB,
ENSG00000270607, AL021707.3, C7orf57, SAILR, ENSG00000259709, KCMF1, NDRG2, ARSA, ENSG00000205971, CIAO1, CRYM, MIR6737, PLEKHJ1, GOLGA2, MIR5194, RAB44, ENSG00000238059, AC099786.3, SYNJ2-IT1, BATF, CHCHD6, ZNF574, UBE2L5, ENSG00000234816, AEN,
EIPR1, PPIAP10, AC123786.1, THAP2, LSM2, RNU7-27P, AC010487.3, LINC03107, PRSS51, HMG20B, LINC02388, CBR3-AS1, EML5, ZNF528-AS1, MPST, MT-TW, ST20, ENSG00000270623, STK25, AL359764.1, ENSG00000258179, IMPA1, RNU6-204P, ENSG00000265818, ENSG00000239911,
FAM13C, UQCC1, ENSG00000270344, DSC3, IDE, RPS4X, ENSG00000253218, CNNM2, RECQL5, RSPH1, ANAPC11, WDR73, SCCPDH, CENPS, AC068473.2, SLC9B1, NIP7, SETD3, ENSG00000265888, MROH7-TTC4, RPS29, GGACT, STARD8, GABPB2, AC079174.1,
SIN3A, NPHP3-ACAD11, PISD, ARSB, SULT1B1, CARD11-AS1, ANKRD6, Vault-3, ENSG00000267059, ENSG00000248554, STK33, HLA-E, RCOR3, AC024267.3, DHRS7, MMP25, TTC39C, UPP2, SELENOTP2, NEGR1, LINC03015, GRB2, LINC01266, CARTPT, GOLGA5,
AIP, APOL2, LOC105373888, CYKILR, ACE2, DPH1, PLSCR4P1, AC010735.2, ADCK1, AL512598.1, LINC01148, HIVEP3, ARL8A, OLMALINC, FSD1, FBXL19-AS1, F2RL2, AC098614.1, ENSG00000215237, TMA7, DUSP28, TUBA1C, PARGP1, DPYS, HNRNPAB,
ATG7, AP001363.2, LOC124904701, SUCO, ITSN2, RYR3, AP4E1, ABCA17P, ASB16-AS1, ISL1, NACA2, CXCL17, SVOPL, ST3GAL1, PRP4K, RNA5SP362, MITD1, MFAP3, OST4, MIR3199-2, FEM1C, HERC4, ENSG00000261147, ZNF500, CENPI,
AC107373.2, ARFIP1, LINC02980, ENSG00000174715, MC2R, ENSG00000234281, PCDHA1, LRRTM4, PPFIA2, ENSG00000262903, POLN, GNA14-AS1, ENSG00000223897, CCNQ, NDST2, LINC00578, RPL13AP14, ENSG00000279956, AC087239.1, PSIP1, GLB1L, AC087392.5, ENSG00000215905, CAPRIN1, ENSG00000265794,
ENSG00000225138, AC140725.1, ENSG00000261242, CSE1L-DT, CYP2E1, CCDC63, BLACAT1, ENDOV, ZFAND2A, BNIP3L, RPL10A, PPAN-P2RY11, NGDN, RLF, STX16-NPEPL1, HIC2, ENSG00000269119, ARHGEF18, LINC00881, ENSG00000236658, MFF-DT, ARFGEF1-DT, ST6GALNAC6, ENSG00000225463, RPL21,
NEK11, ENSG00000166272, LURAP1L-AS1, PNRC2, KRTAP4-7, AC122138.1, AC004832.4, ENSG00000253961, CEP41, ENSG00000275069, RNU6-369P, ABCD1, RNF150, MIR6080, TOMM40, WDFY4, ANXA7, AC051619.4, IRAK1, CDHR2, RAPGEF4, EDEM2, CORO2B, NOG, FOXG1,
ENSG00000257341, ENSG00000234699, TRAF7, REPS1, MED19, EIF4ENIF1, NSD2, TMEM273, ENSG00000227438, HRH3, PTRH1, RFFL, AC005841.1, ETNK1, H3P42, LOC105377203, ENSG00000233766, MIR3684, AC103925.1, POM121, MIR6745, PAF1, IL6R, TRIM36, MICA,
C20orf203, GLRX3, NCOA5LP, ENSG00000267642, ANTXRL, LOC105369736, XPNPEP3, ZNF514, ADNP2, ASB4, SDHD, ENSG00000225742, PTGES3L, ENSG00000272524, SNORA63B, ENSG00000231909, ZNF107, LOC124901405, AL049612.1, NBPF1, MAP6, INIP, ENSG00000242736, SCARB1, PAGE2,
FAM161B, ENSG00000280087, LPP, AL445237.1, ENSG00000235785, TMTC4, ZFAND2A-DT, PHACTR3, RNF139-DT, SLC24A1, TRAPPC6B, STK36, ENSG00000263125, CMAHP, H3P43, AL356580.1, PSMD13, GDAP2, LINC01825, MOGS, ENSG00000238166, LINC00839, ENSG00000261424, ENSG00000266470, ACE2-DT,
ENSG00000248015, TGM5, SPRED1, DUSP8, ENSG00000249650, SFMBT1, MIR5705, SP110, BCL2L2, ENSG00000229400, ENSG00000264589, LAMTOR2, PROB1, LOC105371240, ENSG00000225415, SLFN11, LOC390251, ENSG00000253072, MRPS31P5, PEX12, AFP, GCFC2, SFSWAP, RSPH9, AKAP13,
ZCCHC13, AC018767.1, ENSG00000234690, ENSG00000223745, PTOV1-AS1, EXOSC7, PARP6, CTTNBP2NL, ENSG00000242001, TLK1, LOC101928796, ENSG00000170919, MIR1258, FGFBP3, DR1, SNORA21, P2RY6, LOC105370802, SOWAHA, SLC4A1AP, PRKAG2, SRL, CINP, TIAM1-AS1, GPX7,
AC006157.1, SAP130, TRIR, CFTRP2, ENSG00000269516, ENSG00000256350, ALYREF, VPS33B-DT, RNA5SP146, PAQR4, FCRL2, ENSG00000270381, RASSF10, SLC24A3, ZNF667-AS1, FGFR4, IGFBP5, DNAJC28, RTCB, NDUFS1, CCNB3, MAP3K4, AC007991.3, FGD4, ZBTB37,
AC002368.1, LRR1, ENSG00000272154, IMPDH2, VPS51, PROS1, ENSG00000203855, LINC00862, AC009148.1, UBE2R2, AC112721.2, BRD10, RAPGEF2, IFITM5, ING1, ZNF768, ENAH, AP000424.2, AC005355.1, RAB36, STK26, CFAP43, SLC7A8, AC019209.1, PLAC1,
OLFML3, ENSG00000230789, OGA, FOXC1, NKX3-2, TNS2-AS1, PRKCH-AS1, KDM6B, RHOA, PMEL, PYY2, AC243547.2, HOXA10-AS, ENSG00000261514, S100A9, GGPS1, C15orf61, LOC100533631, ZNF219, PTGES2-DT, PARP12, UBQLN4, NPHP3, NTRK3, SOCS1,
SOCS5P2, LINC01600, ENSG00000122043, RELCH, CALD1, BMAL2, AC067817.1, ENSG00000248930, PIN1-DT, SEC22A, ARID3B, PRIM1, AP000282.1, LINC02420, SLC2A3, MIR25, PNMA8A, TCEAL1, SRSF7, COX7C, LOC730098, EXTL3, TEFM, SNORA3A, RN7SKP134,
MIR6855, JPH4, MATN2, AL731577.2, FMO1, TAF3, SUSD3, DARS2, STK32B, AC009336.1, RUMY1, CDCA2, RNU4-29P, ENSG00000264345, ENSG00000266997, FAM86FP, CPNE2, SF1, ADCK5, RPL36P8, ACSL5, CSTF1, NT5C, AGTPBP1, ENSG00000277966,
C1GALT1C1, BTAF1, CARD8-AS1, RNF122, DDX52, ALG13, PEX5L, TP53BP1, NR2F2-AS1, PHF21B, PPP1R1B, AC015726.2, SDR39U1, RILPL2, AC068205.2, NUDT5, CHIT1, ENSG00000224666, BCAS4, MIR4540, PEG13, ENSG00000283201, LINC02498, ARHGDIG, MAP1LC3B,
IL21R, KRT7-AS, IFI6, JADE2, SNORD93, DYNLL2, TSPAN15, TMEM223, AKIRIN2, ANTKMT, SSBP3P5, TRIM4, AC003982.1, CRACDL, KIF27, SSU72-AS1, ENSG00000214161, AC005753.1, ENSG00000227227, RN7SL299P, ALDH16A1, ZNF74, HOMEZ, MT-CYB, AC011601.1,
CDC50B, FAU, PLEKHA7, TP53I11, MFAP2, CASC3, MIR548AI, AL442067.1, ENSG00000247373, LINC02784, ZNF207, AC051649.1, ERLIN2, MIR34B, PCOLCE2, RRAS2, SPO11, ENSG00000250325, HNRNPA1P49, AP001025.1, ENSG00000159216, SHMT2, AC139493.2, RPL21P122, ENSG00000257336,
ENSG00000179277, DUSP13B, RNU7-134P, SSTR3, GLCCI1, ENSG00000279450, NDUFA1, RNU11, JPH2, SMCR8, PEAR1, RASSF1, CTSA, AP000864.1, AC100835.1, GRIN2C, DANCR, RPL26P33, AL358072.1, NME3, TBR1, ENSG00000256407, RNF138, AL023881.1, RPL32P18,
AC133550.3, DOLK, INSM1, HDDC2, SULT1A1, TRMT112, IQSEC1, AC044849.1, NDUFA6, ENSG00000235363, AL358933.1, GALC, ZNF142, SAP25, FAM237B, C1orf50, SOWAHB, GAS6, ENSG00000272994, ENSG00000263709, ENSG00000274245, MAGT1, SPAG8, AKR1B10, RNF13,
MRPL47, KRT10, COL5A3, MCF2, HDAC7, ENSG00000253257, DCAF17, IMPA2, CPSF3, AC106873.1, N4BP2L1, GJD3, MYO5BP2, RPS11, ZNF223, AGR2, TMA7B, TSNAXIP1, GUCA2B, SIGLEC6, AC239803.1, UBE2Q2P2, PPP2R3A, ENSG00000233058, UST,
BRCA1, ADPGK, ENSG00000256937, GRPR, TEX14BP, MTO1, RBAKDN, ENSG00000225777, ENSG00000178082, RNA5SP456, PPP4R1, CXCL11, MIR4435-2HG, SAAL1, CLRN3, CAAP1, LINC00706, OPTN, NEK1, AL117335.1, ZNF528, XKR5, ASZ1, KLHL12, HGH1,
MTERF3, AOPEP, CCNG1, COLGALT2, TBX2, MIR625, CRIPT, LOC112268032, PMP22, DNALI1, CES5A, PRPF39-DT, AC007950.2, ENSG00000259609, NDUFB3, NUP54, ZNF334, AC024361.3, GNG8, PPFIA1, HLX, CCBE1, DST, ZNF618, ENSG00000218730,
LINC01234, ENSG00000254621, BEGAIN, NUDT1, RCSD1, RN7SKP132, KCTD1, PDXDC1, LOC124900212, AQP7, SHLD2P1, LOC729732, ENSG00000272442, ENSG00000279799, DBNDD1, LHX8, TMEM191A, ENSG00000272086, NKAP, LINC02273, LOC101929408, P2RY11, EXOSC3, EBF1, CCL20,
NUDCD1, ADCY1, HSD17B11, CCDC127, ENSG00000267990, DSEL, NAA30, ENSG00000178596, RASSF3, EMC1, MTDH, AC129915.3, PRPF4, LSM6, LRRN4CL, PPP1R3B-AS1, ZNF512, KLHL22, FAM229B, SLC25A37, STAU2-AS1, AC008736.2, LY6E, ENSG00000218018, AC010761.2,
RPL17P4, ATP5IF1, IGLV11-55, TMEM105, ENSG00000250568, MANBA, MYEOV, PIGM, ENSG00000227634, ZNF527, EIF5AP2, TEX29, EPO, MT-TL2, HNRNPA2B1, AC004771.4, LOC112268411, ENSG00000180071, CYP4F2, AC104435.2, CYP2S1, LINC02343, NAV1, INF2, LDLRAD4,
PKD1, GBA1LP, RAB23, CDC42BPB, WDR35, ENSG00000254552, ENSG00000252211, SCRN3, SH3YL1, CYP2A6, EEFSEC, LRRC14B, CFI, SLC25A17, AC068473.5, RIMS3, ENSG00000255326, CLTB, RBM25, C10orf90, ENSG00000224459, AC084864.1, RPP14, AC008734.2, CHI3L2,
AL357172.1, S100Z, LRRC37A, AL122008.1, TRIB2, MIR548D2, MRPL37, C11orf98P3, SGCZ, MT-TD, HTR5A, CD8A, LRCH3, RAI2, ENSG00000269095, MAP1B, ZNF213-AS1, HTRA3, IPO9-AS1, ENSG00000281566, TWF2, ENSG00000248423, PRR3, RREB1, LINC00351,
ENSG00000229927, ATP5MK, ST3GAL2, HOXB5, ISCU, ODAD2, ENSG00000259349, MTMR9, ENSG00000279035, ENSG00000233797, STX17, UMODL1, PRSS47P, ENSG00000259059, ENSG00000237828, ENSG00000226756, ENSG00000198526, ZNF608, PHYHD1, ENSG00000236172, UBA5, FN3K, DNAJC25, TFF1, BAIAP3,
ENSG00000233007, RASA4, ARRDC3, NQO2-AS1, ENSG00000270427, ANKRD9, FDXR, MIR548C, ASH1L, SLC28A2-AS1, ENSG00000256984, NOSIP, ABCD2, UPRT, CXCR4, AP001062.2, TGFBI, BAAT, EMILIN3, RPS20, EDARADD, RTRAF, RAI14, CTR9, CCL2,
IL2RB, ELAVL4, RPL7AP73, NGF, CGB2, ARL4D, COG2, KIAA1191, ENSG00000219222, SLC12A5-AS1, RBPJ, ABCC3, AC090503.1, COQ8B, NOL4, ENSG00000243781, MIR4734, HSPE1-MOB4, RNA5SP498, POLA2, RPL13A, AL121906.1, IST1, CCDC174, ANKRD17-DT,
ENSG00000267748, SERPINA1, ENSG00000272381, RAB3GAP2, ATL1, CTNS, RNU6-1115P, SMAP1, FOXF2-DT, TMEFF1, ENSG00000182230, TXK, ENSG00000231542, ENSG00000271888, RPS2P37, ENSG00000255045, EREG, PRR4, CD33, CRAMP1, AL359851.1, PKN1, RNU6-53P, IBA57-DT, NONO,
GDF6, CD24, ZNF324B, SLC44A1, CACNA1E, ENSG00000226068, ENSG00000262302, AP003550.1, AL035701.1, ULK1, HAPSTR2, GVINP1, MIS12, RYR1, MBTPS2, MIR326, CSTA, ENSG00000283563, ITGB8, SMIM9, LETR1, NUCB1, SLC38A5, ENSG00000280326, AL157400.5,
WDSUB1, RCOR1, ARHGEF33, XAGE5, APOC2, PHTF2, SRPRB, ENSG00000249378, MAPKBP1, TMEM117, EML3, CCDC170, PSMC3P1, PLAU, RN7SL692P, PALS1, ENSG00000261559, ENSG00000218175, INTU, LOC100420423, AC002064.2, RFX4, KRTAP5-5, LOC124908058, CFTR,
MIR3936HG, YOD1, ZNF195, ACSS1, RPF1, LOC124900396, LOC101930100, ARHGEF39, TGFBR3, AC022929.2, LOC100129554, ZNF470-DT, LINC02654, LINC02723, ENSG00000262831, ENSG00000280177, ENSG00000278863, ANAPC16, ENSG00000242186, TIRAP, ENSG00000254099, SIRT7, AL355075.4, CSTBP1, AC007292.3,
AL157392.3, EXOC7, ADAM30, CDK5, GALNTL5, ENSG00000253396, TNFSF10, CTSC, LINC01483, ANKRD44, HTR3A, AVPR2, SYT9, RAP2C-AS1, RAP2A, AMN1-AS1, NACC1, AC120024.1, FAM53B, ENSG00000237831, C17orf114, IGHV6-1, SNRPF, CD46P1, TNFRSF9,
ENSG00000213216, MIR101-1, VAC14, LINC00347, HES7, ERC1, MIR1225, ATAD2, VNN2, SH2D3A, S1PR2, H3P1, SERPINB6, AMER3, SSBP4, EVA1C, MIR3651, SMYD3, SEC14L1, ENSG00000220871, SNORD71, ENSG00000280890, MMP19, ATG4A, BTBD18,
KIAA0232, MDFI, ENSG00000235237, ENSG00000279123, ANGEL2, ZDHHC19, LCP2, ENSG00000275103, RABGGTB, AP003900.1, AC078852.1, GPR65, SUDS3, DNAJC4, PTCD1, ENSG00000273432, NDUFB9, AP5Z1, CBX2, FICD, EHBP1-AS1, SMIM10L1, CDS2, AL132655.3, ZC3H11B,
UBXN10, ST7-AS1, PTK6, ENSG00000230284, CYP2U1-AS1, PCDHGB5, ENSG00000226025, GZMM, LINC01404, DPH2, PARP2, TRAJ11, SLC1A6, MED31, ENSG00000231100, NUDT21, TMPRSS4, ROR2, LACTB, RASL10A, PCDHGA7, VASH2, ENSG00000280162, MEIS1, GPX2,
AL133396.2, APOC1, AC013762.1, B4GALNT1, AC012506.2, SOX1, ZNF692, ENSG00000236867, CCDC136, POLH, ZDHHC11, AC046143.2, ENSG00000259580, LOC105374943, CDCA4P1, TAFA2, GARIN1A, RNF222, MT-TT, CISH, NAV2-AS3, LOC124904403, EXD1, CEP78, ENSG00000269622,
ENSG00000249738, ADCY7, ENSG00000250343, MAK, PNRC1-DT, ENSG00000228839, TET2, ENSG00000215478, MYL2, P2RY10, C3orf70, SNORA59A, LOC105374655, ITPKC, CCN2, GLT8D1, RNF126, AL137009.1, ALDH5A1, SYNGR3, ENSG00000269837, ENSG00000197182, ZNF215, PRR29-AS1, SSTR5,
CLCN2, PTPN23-DT, LIAT1, NHERF2, DIP2C-AS1, DMWD, RNA5SP445, NSA2, CR1, TIMMDC1, CITED1, MRPL27, PSMB2, PPP1R11, SRBD1, ARHGAP4, AC114956.3, TMEM135, SLC2A4, RAET1G, SNORD17, TRAJ9, ENSG00000268173, CNKSR1, AC009630.3,
ENSG00000257126, GPD2, DTHD1, ENSG00000242073, NFIA-AS1, TRIM47, ENSG00000245112, ENSG00000253266, MIR4767, ENSG00000258465, RAB4A, ZNF184, SLF1, IGHV3-13, LOC105370061, ARFGAP2, AP002433.1, TMEM252-DT, ENSG00000205534, ENSG00000260081, DPH5-DT, ENSG00000249852, MIR1226, ENSG00000258777, AL121672.3,
ENSG00000269476, RPS12P31, XRCC2, DHRS13, CNIH3-AS2, HAPLN1, ENSG00000228477, AL590666.3, LRRC75B, STRC, RFESD, ENSG00000257345, ENSG00000229970, AP000894.3, RNU6ATAC32P, ENSG00000241535, EN1, RIOX1, ENSG00000252537, LY6G5C, CCDC74B, RAB15, RNU7-194P, CIMAP3, AC004471.1,
PCED1A, ADAMTSL4, CASQ1, NRAS, H1-8, TIMM21, FAM157A, ENSG00000279879, KRT8P12, SLFN12, KRTAP10-6, FRMD3, ZBTB22, GPN2, RNU6-821P, PIP5K1B, SMC4, CCT6B, OCRL, TCEAL7, IGLC1, CSNK1G3, FLYWCH2, ENSG00000283253, ENSG00000215094,
AL355075.3, ENSG00000231841, SBNO2, RPL8P3, DCAF8-DT, METTL3, AC004803.1, MTOR, ENSG00000267618, CHRNA1, MXD4, CACNA2D1, RPS10, AC093702.1, CREBRF, COX6B1P7, CFAP298-TCP10L, RGCC, AF131216.4, SRPK1, KAT2B, ZWINT, CRYZL1, PPP4C, LINC02346,
PPM1L, NPPA, GNB1, ENSG00000186940, LRRD1, SLC9A1, PKM, ENSG00000279322, ENSG00000261863, ENSG00000270591, TEX30, EFCAB14, SATB2-AS1, MUC1, OTUD7B, SNORD1C, WTIP, RNU6-1044P, ENSG00000245750, EGFR, GFRA2, AL596202.1, NCBP2, PWWP3B, AC078828.1,
GPR143, EPOP, RPL22P19, JAG2, ENSG00000273537, LINC02739, LINC01336, RNU6-1027P, TRAPPC2B, ENSG00000274310, GTPBP2, NHERF1, MRPL41, STAC2, SLC22A3, MAT1A, PANK1-AS1, ENSG00000249808, ANXA9, INTS6P1, MT-TQ, RPL31P23, ENSG00000217805, XRN1, ENSG00000235308,
ENSG00000214546, DBT, PINX1, PAX1, OSBPL5, AQP9, SLC35A2, SPCS3-AS1, PCDH7, AC245052.1, ENSG00000279378, SEPHS1, GLE1, SLC16A3, CDC6, MIR196A1, AC079349.1, ENSG00000235549, LOC124902439, AC006581.1, ERCC8, TFDP1, ENSG00000229840, EPHB6, ENSG00000236869,
ENSG00000229086, C3, AC005920.1, ARAP2-AS1, FLJ46284, WARS2, ENSG00000257839, PCDHB2, TBX3, ODAD3, MIR5195, PHF11, ENSG00000283156, XRCC5, FAR2, MAF, HORMAD1, RNF103, CPPED1, DSP-AS1, SERPINC1, ENSG00000254114, PSMA6, FAM229A, ARHGAP31-AS1,
CCNK, NIFK, ENSG00000256248, ZNF680, LOC124900316, IKBKB, LY96, UXT, LOC101927769, LOC100422519, BAZ2B-AS1, ENSG00000256385, MORC2, FER1L6-AS2, AL020996.3, PLIN2, AHNAK, SRPRA, CROCC2, GABBR2, TSPAN6, ENSG00000236459, ENSG00000272057, SNHG7, ZNF674-AS1,
PTGFR, DDC, NPLOC4, AC084018.1, SH3RF2, LIPT2, CSPP1, ATP5MC1, ENSG00000151611, BTNL8, AC147651.3, AL583722.4, NIBAN2, MIR3188, VSIG2, ACVR2A, PPP4R2, ITFG1, UCP2, SULT1C4, RUFY2, AP001922.6, TMEFF2, NTRK1, LNX1,
EDEM3, MAT2A, HOXD12, GUSBP1, MCEE, ENSG00000256825, AC135050.3, ENSG00000226007, STEAP1, ENSG00000235182, SCN4B, PDE2A, TCTN1, VAMP2, INPP5A, ADAM24P, MAN2B2, AC020559.1, UNC13B, DHX34, STARD7, ENSG00000235861, ADH1A, USP37, NEURL4,
ENSG00000239552, ENSG00000228903, C8orf88, SNORD100, RASGRP3, MTSS2, FNDC11, LINC00682, ENSG00000227398, ZNF818P, CTNNA2, PKN3, CLDN14-AS1, ENSG00000176912, AGBL2, TADA2B, UHRF1, DUSP14, AC009093.6, NAP1L4, PABPC5, RNA5SP363, NDUFB2-AS1, ENSG00000279063, CEP57L1,
ENSG00000239719, CHCHD2P1, DUSP16, LRRC47, RHBG, PIAS1, MAMDC2-AS1, AL008723.1, ECSCR, GCLC, RASSF5, CCDC198, MRPL17, MIR365A, BBX, DTNB, TMEM218, LUC7L, TMEM138, RPL36AP21, FASTKD3, NME1, RGS5, ENSG00000270587, FANCI,
ENSG00000225122, SNORD36C, EPC1, AL355472.3, UBP1, ZNF22-AS1, CEND1, SREK1IP1, PAX8, AC005256.1, SH3BGRL2, ENSG00000272721, AC104506.1, CALM1, CCDC144NL, ENSG00000267165, FAM117B, CCN1, ENSG00000259854, PRSS30P, ALDOB, RNF19A, ENSG00000218749, ENSG00000259319, ENSG00000258595,
ZNF362, ENSG00000253630, CRYBG2, SSBP2, AF181450.1, ZNF280D, FUS, ENSG00000226683, ENSG00000250349, EGLN3, ENSG00000257989, SMAP2, MIR3142HG, ENSG00000236773, ZNF587, CDC25C, SNHG3, RPL13AP20, CHST7, CLCN4, FSTL3, DNMT1, ICAM4-AS1, ENSG00000272556, NHSL3,
ENSG00000278736, NECTIN2, ESR1, AKAP11, MRPL54, DHH-AS1, TBX18, TNKS2, ZDHHC1, BARX2, AP3M1, RPS5, ENSG00000125385, MTCO3P47, NUDT19P4, ENSG00000227110, AC105275.2, IGLVV-66, LOC124905092, SCARF1, BEND5, CPNE3, SMIM7, AL663074.1, KIF1A,
ENSG00000283430, MPEG1, LOC100506474, SNTB2, ENSG00000263300, ZDHHC14, NOLC1, LINC02356, PDSS2, MIR7973-1, ENSG00000256035, SFTA1P, SCN7A, PHETA1, KLF17P2, BLMH, ARX, ASXL3, LOC101927572, LOC105371200, RHOV, ERN1, ARL10, AC004263.1, MAFA,
IL18, SON, TDRD7, TMCO6, RN7SL446P, ENSG00000263096, STAP1, ENSG00000256164, ENSG00000271173, MCM5, ERP29, RNASE8, ENSG00000245281, RFC1, ENSG00000270067, ZNF562, SNORD66, ENSG00000282933, TMED2, DNAAF2, PIKFYVE, AP004609.3, NEPRO-AS1, CFHR3, MAPKAP1,
SDHAP1, UBE3C, ATP6V1H, SIRT1, RPSAP40, TMEM59, LOC124900198, EP300, MIR1203, MARCO, COPG1, AP001198.2, MACROD1, QSER1, ENSG00000237439, MYRIP, LDB3, EGFLAM-AS1, AL772202.1, ENSG00000274265, TMC4, PGAM1P5, POLM, WHRN, SLC6A11,
ENSG00000226942, NUDT16L2P, UBE4A, RNU6-1227P, POMZP3, SNORA48, C6orf89, SHISA8, ENSG00000268823, EIF2B4, NCAM1-AS2, AC012073.1, PRPF39, TMEM278, PAEPP1, ENSG00000279581, OR7E23P, ENSG00000276019, RNVU1-28, TACC2, TMEM184B, TRIM6-TRIM34, RNU6-1084P, NIPSNAP1, NBPF11,
LOC101927993, APLP1, TIAM1, ENSG00000225880, NUP50, ENSG00000229324, GEMIN7, LDLRAD4-AS1, ZNF662, ZNF876P, NAPA, ENSG00000280186, SMIM43, SIAH1, ENSG00000232098, GALT, IGHJ1, DOK6, TBP, DMRTB1, URGCP-MRPS24, MAP3K2-DT, PPP2R2B, HOOK2, COX7CP3,
CENPM, S1PR3, IL11RA, ENSG00000230061, ZIK1, CAPN1-AS1, HADHB, FAM241B, TVP23A, AC119677.1, STAT5B, ENSG00000279684, AC010336.2, SLC38A11, AC027682.6, AL096814.1, SNAP25, ENSG00000231920, TRAK2, LINC02539, TRCG1P, ENSG00000270986, ZNF341, RNA5SP488, ENSG00000230258,
FOXB2, PIAS3, SREK1IP1P2, ENSG00000254554, SYT14, HSD17B7P2, SHB, RPL27A, TDP1, LINC02844, MBD2, IL17REL, CDKN1C, LINC01198, ST8SIA1, RGS17, LINC01871, ENSG00000257433, LHFPL6, STRADB, LGALS7B, SPDL1, UGT3A1, SBK2, RN7SL586P,
UFC1, CDK6-AS1, KLF2P4, MTURN, ENSG00000213486, AC079313.2, RILPL1, ELF3, RPL14P6, RBMX2, MIR3180-5, S100A4, ENSG00000228174, GREB1L-DT, ZNF875, OTUB2, ENSG00000241721, AC007610.2, SMAD3, AC091152.2, AC092675.2, LRRFIP2P1, LOC101926948, GNPTG, SOX7,
GPRASP2, NHEJ1, ENSG00000256077, ENSG00000269388, IL10RB, LINC02981, AC007639.1, MSC-AS1, DARS1, SMAD4, PCDH1, HSD17B12, VAMP1, MB, DPY19L2, ANKFY1, THAP12, BTG1, UBE2O, AC106789.1, STRBP, UFD1-AS1, GRHL3, DHRS3, ACTRT3,
ENSG00000279976, ENSG00000228589, COMMD10, IGHA1, STIMATE-MUSTN1, CNOT1, GOPC, ENSG00000250362, MIR623, ENSG00000198106, CDYL-AS1, CTNNBIP1, ITLN2, BORCS5, MSTO1, KIAA1586, LYRM2, ENSG00000235290, LINC02643, DEFA9P, PCBP2, RNA5SP252, PDZD4, ENSG00000176654, TINCR,
PACSIN3, ENSG00000260782, LOC124904478, ENSG00000259132, CYP2B6, ADAMTS2, ABCC12, MIR2117HG, SARDH, ENSG00000223508, SNORD14E, ENSG00000279663, LINC00491, Z94721.1, EBPL, HPCA, FAM131C, LMAN2, SLC7A3, AL359710.1, ENSG00000265342, AL356489.2, PPP6C, ARFIP2, MAGEA12

Factor: YY1 (YY1 transcription factor)
